Organism: Bos taurus
Source: Gene Ontology annotations
Aspect: molecular function
Evidence codes: IEA electronic annotation; ISS sequence or structural similarity

Genes annotated directly (1):
- NUDT3 (nudix hydrolase 3): enables, ISS; IEA

GO term: inositol diphosphate tetrakisphosphate diphosphatase activity
Catalysis of the reaction: diphospho-1D-myo-inositol tetrakisphosphate + H2O = 1D-myo-inositol pentakisphosphate + phosphate.
Identifier: GO:0052840
Parent terms: is a diphosphoinositol-polyphosphate diphosphatase activity
